# mmu-miR-431-5p

Organism: Mus musculus
Source: RegNetwork

Targets (212):
A530088E08Rik, A630023P12Rik, Adipor2, Afg1l, Alg9, Alpl, Amigo1, Anks3, Ano5, Anxa3, Apool, Arhgef40, Armcx6, Astn2, Atad2, Atg16l2, Atp6v1d, BC013529, Bcl2l1, Bicd1, Bloc1s6, Bpifb6, Brd2, Btf3l4, Bud13,
Cacnb3, Camta1, Casr, Ccdc88a, Ccser2, Cd200r3, Cd247, Cd300lg, Cd34, Celf2, Celsr2, Cep170, Chodl, Chst2, CK137956, Cltc, Cmas, Cndp1, Col12a1, Col2a1, Ctnnd2, Ctsb, Cxcr4, D630045J12Rik, D730002M21Rik,
D7Ertd443e, Daam1, Dapk2, Dclk3, Dhrs3, Dicer1, Dlx3, Edn2, Eif4b, En1, Epb41l1, Eppin, Epx, Erbin, Esrrg, Evi5l, Ext1, Eya4, Fanca, Fbxo32, Fgf14, Fgf4, Fnta, Ggt7, Git1,
Glis2, Gnao1, Gnaq, Gpc6, Heph, Hnf1b, Hnrnph3, Hoxa2, Hrc, Htra2, Hycc2, Ier3, Kalrn, Kat7, Kcnf1, Kcnj2, Kdm4d, Klf17, Klhl24, Krt16, Krt5, Lamc2, Lamp5, Lhx8, Lhx9,
Limch1, Lrrc30, Man1a2, Map2k4, Map3k3, Mapkap1, Mcf2, Med11, Mical1, Miga1, Mpp3, Mrps12, Msi2, Mtcl3, Mx1, Myh3, Necab1, Neo1, Nlrp4a, Nlrp4c, Nlrp4f, Nol4l, Nr2f2, Nrg1, Nucleolin,
Oog3, Opn3, Oprl1, Osbpl11, Osm, Pcdh8, Pcgf3, Pde2a, Pigb, Pisd, Pitpna, Plagl2, Ppfia2, Ppp1r1b, Ppp2r5b, Ppt2, Prim2, Prkcq, Prkd1, Ptpn2, Ptpn4, Ptprf, Rab5b, Rad9a, Rbm39,
Rbm6, Rep15, Ripor2, Rpn2, Rspry1, Rtl1, S100a13, Sdr9c7, Sec61a2, Selenot, Setmar, Sgk1, Sh3tc2, Sidt2, Slc14a2, Slc35b3, Slc4a7, Smad4, Smg1, Smg7, Snap29, Socs6, Spata6l, Sphk2, Spmip11,
Spred2, Sptbn1, Stmn4, Stt3b, Stx4a, Stx5a, Taok1, Tbpl1, Tcerg1, Tcim, Thop1, Thrb, Tlx2, Tmem253, Tmsb10, Tmtc2, Tnfsf4, Tnrc6b, Trim39, Trim62, Ttc28, Ube2d1, Ufsp2, Unc119, Vezt,
Wap, Xkr4, Xkr6, Ylpm1, Ythdf2, Zbtb4, Zeb1, Zfp280c, Zfp467, Zfp644, Zmym3, Zscan12
